Organism: Homo sapiens
Source: miEAA, miRPathDB GO Biological process mature

microRNAs (4):
hsa-miR-138-5p, hsa-miR-148b-3p, hsa-miR-155-5p, hsa-miR-9-5p

microRNA set: positive regulation of lipid storage
